Set: Ganglioside GD3 (d18:0/20:0)
Species: Homo sapiens
Database: Harmonizome dataset HMDB Metabolites of Enzymes
Link: http://www.hmdb.ca/metabolites/HMDB11862
Set type: metabolite
Association: protein-metabolite associations by manual literature curation
Measurement: association by literature curation

Genes (39):
B3GALT5 B3GNT5 CD1A CD1B CD1C CD1D CD1E CPTP GBA2 GBGT1 GLTP GLTPD2 GM2A GPAA1 LBP NPC2 PIGA PIGB PIGC PIGF PIGG PIGH PIGK PIGL PIGM
PIGN PIGO PIGP PIGQ PIGS PIGT PIGU PIGV PIGW PIGX PIGY PIGZ PLEKHA8 PLEKHA8P1
